Organism: Mus musculus
Source: TFLink, small-scale evidence

Targets (2):
- Crh (corticotropin releasing hormone): inferred by curator [TRRUST]; PMID 10517666, 29087512
- G6pc1 (glucose-6-phosphatase catalytic subunit 1): inferred by curator [TRRUST]; PMID 29087512, 18847435

Transcription factor: Gcgr (glucagon receptor)
